Gene list: methionine
Organism: Homo sapiens
Source: Harmonizome dataset GeneRIF Biological Term Annotations
Set type: biological term
Association: gene-biological term associations from literature-supported statements describing functions of genes
Measurement: association by literature curation
A sulfur-containing amino acid that is butyric acid bearing an amino substituent at position 2 and a methylthio substituent at position 4. (Chemical Entities of Biological Interest Ontology, CHEBI_16811)

Genes (87):
- ADCY1 (adenylate cyclase 1)
- AMD1 (adenosylmethionine decarboxylase 1)
- APIP (APAF1 interacting protein)
- APOA1 (apolipoprotein A1)
- APP (amyloid beta precursor protein)
- BAX (BCL2 associated X, apoptosis regulator)
- BCL2 (BCL2 apoptosis regulator)
- BDNF (brain derived neurotrophic factor)
- BHMT (betaine--homocysteine S-methyltransferase)
- CACNA1A (calcium voltage-gated channel subunit alpha1 A)
- CASP1 (caspase 1)
- CBS (cystathionine beta-synthase)
- CCK (cholecystokinin)
- CCND3 (cyclin D3)
- CDH1 (cadherin 1)
- CDKN2A (cyclin dependent kinase inhibitor 2A)
- CHUK (component of inhibitor of nuclear factor kappa B kinase complex)
- COMT (catechol-O-methyltransferase)
- CRYGS (crystallin gamma S)
- CSF3 (colony stimulating factor 3)
- CTBP1 (C-terminal binding protein 1)
- CX3CR1 (C-X3-C motif chemokine receptor 1)
- DHFR2 (dihydrofolate reductase 2)
- DNAJB1 (DnaJ heat shock protein family (Hsp40) member B1)
- DNMT3B (DNA methyltransferase 3 beta)
- EHMT2 (euchromatic histone lysine methyltransferase 2)
- ENAM (enamelin)
- FCGRT (Fc gamma receptor and transporter)
- FOLR1 (folate receptor alpha)
- GAPDH (glyceraldehyde-3-phosphate dehydrogenase)
- GCG (glucagon)
- GH1 (growth hormone 1)
- GJA8 (gap junction protein alpha 8)
- GJB6 (gap junction protein beta 6)
- GLDC (glycine decarboxylase)
- GLRX (glutaredoxin)
- HEXA (hexosaminidase subunit alpha)
- HSPA1A (heat shock protein family A (Hsp70) member 1A)
- IGF1 (insulin like growth factor 1)
- ITGB2 (integrin subunit beta 2)
- ITGB3 (integrin subunit beta 3)
- KCNH2 (potassium voltage-gated channel subfamily H member 2)
- KYAT1 (kynurenine aminotransferase 1)
- LCAT (lecithin-cholesterol acyltransferase)
- MAF (MAF bZIP transcription factor)
- MAT1A (methionine adenosyltransferase 1A)
- MAT2A (methionine adenosyltransferase 2A)
- METAP1 (methionyl aminopeptidase 1)
- METAP2 (methionyl aminopeptidase 2)
- MGLL (monoglyceride lipase)
- MIR122 (microRNA 122)
- MIR21 (microRNA 21)
- MMAB (metabolism of cobalamin associated B)
- MMACHC (metabolism of cobalamin associated C)
- MMP2 (matrix metallopeptidase 2)
- MMS19 (MMS19 cytosolic iron-sulfur assembly component)
- MPO (myeloperoxidase)
- MSRA (methionine sulfoxide reductase A)
- MSRB1 (methionine sulfoxide reductase B1)
- MSRB2 (methionine sulfoxide reductase B2)
- MSRB3 (methionine sulfoxide reductase B3)
- MTAP (methylthioadenosine phosphorylase)
- MTHFR (methylenetetrahydrofolate reductase)
- MTR (5-methyltetrahydrofolate-homocysteine methyltransferase)
- MTRR (5-methyltetrahydrofolate-homocysteine methyltransferase reductase)
- NDOR1 (NADPH dependent diflavin oxidoreductase 1)
- NECTIN1 (nectin cell adhesion molecule 1)
- NNMT (nicotinamide N-methyltransferase)
- NPTXR (neuronal pentraxin receptor)
- PNOC (prepronociceptin)
- PON1 (paraoxonase 1)
- PREP (prolyl endopeptidase)
- PRMT1 (protein arginine methyltransferase 1)
- PRNP (prion protein (Kanno blood group))
- RARB (retinoic acid receptor beta)
- RET (ret proto-oncogene)
- RFC1 (replication factor C subunit 1)
- S100A4 (S100 calcium binding protein A4)
- SHMT1 (serine hydroxymethyltransferase 1)
- SHMT2 (serine hydroxymethyltransferase 2)
- SLC31A1 (solute carrier family 31 member 1)
- SNCA (synuclein alpha)
- TARDBP (TAR DNA binding protein)
- TFDP2 (transcription factor Dp-2)
- THBD (thrombomodulin)
- TNFRSF1B (TNF receptor superfamily member 1B)
- UNC13B (unc-13 homolog B)
